Transcription factor: ELK3 (ETS transcription factor ELK3)
Species: Homo sapiens
Database: ChEA3 tissue library, muscle
Content: genes co-expressed with the factor in samples of this tissue

Co-expressed genes (300):
ERLIN1, PTPN12, SNAI2, TPM4, WIPF1, SHC1, MSN, CNN3, NEK6, TSHZ3, AIDA, CORO1C, SH3GL1, VIM, ACTN4, MYD88, ERI1, RASA3, PABPC1, ANTXR1, POGLUT3, SEPTIN10, RBMS1, TMEM123, MOB1A,
TGFBR2, CAPN5, ERRFI1, CLIC1, ACTB, PLCB3, MAP4K4, CD44, TWF1, FAM3C, ASAP2, IKBIP, SPTLC1, WASF2, GNAI2, LASP1, KIRREL1, PI4K2B, PDIA3, XPO6, MAP4K5, EMP3, SH3PXD2B, RRBP1, NIBAN2,
UGCG, ADSS2, OLFML3, VANGL1, DZIP1, TM9SF3, TMEM248, CYFIP1, PTBP1, PARP4, ACTR2, RAB34, GTF2E2, CD164, PGM2, SLC71A2, NRM, ABL1, RAB13, CAP1, PIK3CD, GNB4, UBE2Z, SFXN3, IGF2BP2,
PRKD1, ARF6, ODF2, GOLM1, KDELR2, VEGFC, SCRN1, GNB1, ZDHHC20, DPY19L1, AP3S1, SRP72, BCL2L1, PTPN9, ADPGK, ELL2, MEX3C, CERS2, TNS3, CUZD1, TRIP6, NECTIN3, TMEM165, CAPZA1, ARHGDIA,
TOR1A, CRTAP, PRKCSH, SLBP, LOXL1, DCTD, GANAB, C18orf54, RNF24, SRPX2, PDGFC, RUNX2, PPP1R18, SYNCRIP, SEMA7A, PAPSS1, ELOVL5, TGIF1, GATAD2A, SEC63, RPL29P19, GLIPR2, LRRC8A, TAGLN2, BTG3,
TRAM2, SEC24D, PXDN, KDELR1, PSEN1, STAT6, PLD2, PFN1, RAP1GDS1, CLTA, CREB3L2, IQGAP1, RALB, PON2, BAX, DOCK1, LRRC59, SEPTIN2, GNG2, FUCA2, PTBP3, LRRC17, TGOLN2, CHST14, ACTG1,
RAP1B, PRDM8, MAML2, TMEM43, ACTR3, CMTM6, STT3A, SPRED1, EIF2AK4, APMAP, CNOT8, NQO1, MYEOV, CAPN2, FYN, YWHAB, MRC2, CTTNBP2NL, CEP164, EPS8, RASA1, PARVA, VKORC1, MARVELD1, CDC50A,
COTL1, LDLRAD3, CAV1, RAB5C, RAB8A, SYDE1, RAB31, TLCD3A, SEC61A1, MYO9B, EXTL2, FNDC3A, TFE3, KYAT3, ZSWIM6, DCLRE1B, CLIP2, HIF1A, CNRIP1, PIAS3, BZW1, AXL, POFUT1, NUMB, SH2B3,
TBL2, GGH, LPIN2, WNT5A, SLC39A6, ACTN1, TNFRSF10D, ARCN1, STC2, TMEM214, RAB35, SLC36A4, TDP1, SLC25A43, DYNC1I2, EVC, TUBA1C, MYOF, SERP1, CCBE1, MGAT1, SND1, ERGIC1, ATP1B3, TCP11L1,
FN1, CNPY3, TCF3, BACE1, RAB8B, GLT8D1, SEPTIN11, KIAA0753, STX2, PIGCP1, ARHGEF10, CMTM1, JAM3, PDIA6, HSP90B1, TMX1, MEX3D, SMIM15, CARHSP1, SLC39A1, JOSD1, HS3ST3B1, LAMP1, NADK, SPRED2,
PTPRA, MGAT2, XRN2, CLMP, SHKBP1, DAP, P4HB, CDH24, TBC1D16, SACM1L, SOAT1, LDAH, ADAMTS2, PRKCD, GPR161, RP2, TIPE3, PLOD1, PHLDA1, TRIM44, SERPINB8, MARCKS, PPIA, KRT8P14, GNA12,
COLGALT1, IFI16, AP1S1, DGKA, AMPD2, QSOX2, P3H3, SHISA5, BAZ1A, RGS19, GLB1, SEC31A, RNF145, CALR, APPL2, GNG12, CDR2, RCN3, SMIM3, NUS1, PTMS, HPS3, NEFH, LRRCC1, RECQL
